Organism: Candida dubliniensis CD36
Source: Gene Ontology annotations
Aspect: cellular component
Evidence codes: IEA electronic annotation

Genes annotated directly (1):
- KAR3 (Kar3p): located in, IEA

GO term: mitotic spindle polar microtubule
Any of the mitotic spindle microtubules that come from each pole and overlap at the spindle midzone.
Identifier: GO:1990537
Parent terms: is a polar microtubule; is a mitotic spindle microtubule
